# hsa-miR-520d-5p

Organism: Homo sapiens
Source: Harmonizome dataset TargetScan Predicted Nonconserved microRNA Targets
Set type: microRNA
Association: target gene-microRNA associations predicted using nonconserved miRNA seed sequences
Measurement: association by computational motif search

Genes (726):
ARHGAP42, HOXA3, ANXA4, USP53, TTN, CEP120, FAM221A, TFEC, PAIP2B, FBLN2, EID1, CPPED1, JAM2, TMEM87A, SEC14L2, PCGF6, DROSHA, LEPROT, NOVA1, SLC19A4P, KCNE4, CENPC, NDUFS1, TTK, PUS7,
IL12B, SSNA1, CDC50B, TMEM120B, COPRS, SLC22A10, OPRL1, SRD5A1, TFRC, CCDC172, CCT7, STAU1, PPP2R5C, FCGR2A, TANK, DENND1B, SLITRK6, SUCLA2, CYP20A1, KRT6C, MINPP1, KCNJ8, MAP4K3, PELI2, BBOX1,
SLC12A3, ZNF229, SMARCA5, AKT3, L3HYPDH, TOM1L1, FKBP7, GART, HSPA1B, ELP1, STXBP4, TSPAN8, ZCRB1, GALNT3, AMFR, TRMT10A, STOML3, ABCC11, SLC35G3, ZMYM1, CHAMP1, MAGEB2, LEFTY1, MIS18BP1, SVIP,
MEAF6, MOK, AKAP5, MATN1, AKIRIN1, GTF3C3, SHQ1, IFT52, C6orf120, MELK, POLR3B, RALGPS2, FCF1, E2F6, BDH2, PHOSPHO2-KLHL23, KIF15, SLC10A4, MAP9, MAST4, RGN, KLHL23, PSAT1, CLLU1-AS1, RAMAC,
CD1A, COXFA4L3, PCDHB2, PLEK2, MSH3, THUMPD1, FAM114A2, DCAF4L2, PFKFB3, TMEM220, TXLNGY, LURAP1L, GDAP1, FZD6, TRIM37, PTPRC, RSPH4A, MAGEB6, OCLN, PFDN4, CD46, ZBED11, SLFN11, GNAI1, SDHAF2,
ATP1B3, DCTN6, PUM2, CLIC6, UBA3, COLEC12, USP48, ADAMTS16, BTNL9, C14orf39, VAV3, ESR1, NHLRC3, USP54, ATP5MG, GOSR1, CTHRC1, ERCC6L, IMP3, TMTC3, FBXO5, IFT70A, SPDL1, NUP37, TMEM215,
CAV2, DCBLD1, ADI1, CLDN18, UNC13C, RPS29, YES1, LUM, NOTCH2NLA, PTH2R, UBASH3B, ABHD12B, ABRACL, PCGF3, TWIST1, MEOX2, TEX15, PACC1, GAS6, RNF212, SRSF1, ORC4, IL21, ABI3BP, TKTL2,
PMS1, OFD1, SLC23A3, LRRTM3, RHCG, TGS1, MIPOL1, MAPK6, ZNF91, BCAS4, SCEL, ABCA8, DRAM1, TAFA2, FOXD3, SUB1, CYP7B1, OLFM1, SLC35D1, SP8, MAP3K14, ZNHIT6, RBM46, SLC16A4, SPOCK3,
FANCB, APC, CDPF1, DDAH1, TTI2, ITGA10, CAMSAP1, PRKCB, KRT222, SIGLECL1, SSB, CPAP, NUFIP1, C2CD5, TRA2A, DESI2, RPS6KA2, ZNF711, NUP205, ZFC3H1, ANKRD46, RLN1, MDH2, DTNA, ATG16L2,
C1orf35, MSS51, PALS2, SLC25A13, ACTA1, NOL7, LETM1, FAM90A1, LRRC34, IRAK2, PAK1IP1, PUM3, TMBIM1, ATP2B1, WDR6, IL33R, LIMS4, SMPX, PLEKHG4B, RBMXL1, CTBP2, CALHM2, SCFD2, HHLA2, FGD6,
CLUL1, IL1R1, WEE2, MSR1, ACTR3C, IFNA2, GOLGA5, SFRP4, LIMS3, LRRK2, PSG1, TBCC, AK2, VDAC1, MROH9, PTGR2, PATE4, SRSF10, PRR20C, SMAD2, PPIL6, CCPG1, CFAP161, TFF3, PRR20E,
PRR20A, VTA1, PDZD2, PDE2A, ARRDC4, AFDN, AADAT, ANKRD44, LIMA1, SMC3, XCL2, PRPS2, PTGFR, KRT25, ZSCAN12, PRR20B, SEPTIN8, PRR20D, C4orf33, RASA4, UAP1L1, CREM, RUFY2, SON, ADH5,
SLC22A2, CDC25C, MCF2, NDFIP1, INPP4A, LRRC3B, UNC50, CD86, AXL, ZNF396, PTPRO, RAB6C, SUZ12, TYW5, KIF14, MATN2, FUNDC1, SBF2, ITFG1, CDC6, DNAJA3, PTCHD4, XCL1, UBE2Q2, CLHC1,
GPR108, SEC24D, SAXO6, SGO1, ODC1, TRPM7, ZC3H12B, PPP2CA, TGFB2, DNAAF4, GLRB, SLC30A6, COG6, NDC1, TLR5, HRH2, TVP23A, FBN1, FLVCR1, ZNF837, PSMD10, IFIT1, MKRN1, F8A1, KCTD15,
WDR19, LYPD6, KRT12, QPCT, PRPF39, MAGEF1, SLC39A6, WDR11, FAM161A, SIRT1, TRIM24, ARSK, SPINK9, GPHA2, NEK10, ESCO2, ZNF26, CENPA, VIRMA, FGF5, ARF6, SERPINB8, SPDYE3, GNAO1, SIX4,
KIDINS220, ZFP28, ZNF415, EZR, LOC200726, PELI1, C1QTNF7, ATP11C, SH3YL1, C8orf58, NUP85, GALNT7, DNAL1, MPV17L, MBLAC2, TLL1, PMP2, ALDH1L2, APLF, CD8A, LPAR3, PPP1R9A, SLC34A2, ITPRID1, ABHD3,
GABRG1, GAK, TMTC4, STXBP5, SETD5, ZNF350, CPNE1, SH3GLB1, ABCC9, CBLN1, F3, ZNF595, TTLL5, ZNF277, LMBRD2, SLC10A2, ATP6V1G2, CHORDC1, ENPEP, FNBP4, STK38, SLC16A12, CYTIP, TBX22, ENPP1,
CETN3, SOX8, JAG1, N4BP2, FAM3C, MCF2L, TBX19, SOX5, LRCH1, PPTC7, SETX, NEDD9, GEMIN5, NANOG, BBS10, POLR1F, PPP1R12A, ANGPTL1, PRKD3, JMJD1C, PTPN21, LRP5, ZNF578, OAT, DRD1,
EGF, POLE3, RETNLB, PM20D2, CP, RREB1, TTBK2, ID1, MCTP2, NAP1L3, KANK1, ACKR3, NIFK, METTL2A, NAAA, COA1, SEC13, XRCC5, MRPS21, KLHL24, FAM89A, METTL2B, ZPBP2, CLIP4, GFPT1,
ELOVL2, DDX28, CADM2, STAP1, SLK, KRR1, ANKIB1, CEP128, COL14A1, GNB4, ZNF506, CCDC102B, SOAT2, NKAIN3, GOLGA6B, CYSLTR2, GOLGA6A, AGAP3, ZNF304, CSRP3, CDC42BPB, CASTOR1, RETSAT, FSHR, TMEM126B,
COPS4, MTUS1, PAN3, PIGM, THNSL1, SAP18, RAB29, MRAS, PLD1, RNF182, SMIM13, C1GALT1C1, CENPQ, TMEM17, ST8SIA4, SNAI2, ABRA, SESN1, PAPSS2, MZT1, ZNF264, CNOT6L, PBOV1, FLI1, ZNF236,
TNFAIP2, B3GALT5, NCOR1, TMEM128, POMP, RPAP3, SLAMF8, ATP11B, ZFYVE9, PHLDA2, PI15, ZNF347, OPN3, ATP2C1, PIP4K2B, TRAPPC13, CDO1, ZNF318, THAP2, TAFA1, NIPSNAP3A, BNIP3L, EGFL6, TRIM22, FAM217B,
SPDYE5, POP1, SPDYE6, ATAD2B, SPDYE1, ARHGAP12, FAABTP, PAPOLG, SHROOM3, WDR37, PRKAR1A, SATL1, ZNF266, DCLK3, NXF1, DUOX2, CKAP2, GLRA3, EED, ZSCAN20, SPEF2, VAMP7, VRK2, FBXO9, SELENOI,
TMEM161B, SLC13A1, CCNK, MGAT2, ACSM5, PADI4, RBM8A, RERGL, AMACR, CREB5, SNRPB2, CCDC50, EDNRA, TET2, PRDX3, CCN3, ADH4, NLGN4Y, MOBP, COL4A5, SYNCRIP, MTCH2, PNPT1, RBM17, COBLL1,
XRCC2, GOLGA8B, CASP7, EGFR, NANOS1, MRPS7, VEPH1, ZNF43, ACER2, CALML4, UNC79, BANK1, PRELID3B, RHBDF2, SELENOF, ITGA9, NIN, CCDC121, ID4, GOLGA8A, CACNG2, GRAMD1C, CAPN2, ZNF221, SKA2,
PDZRN3, GCSAM, TMPRSS3, SNRNP200, GPR65, PWP2, TSPYL1, TAGAP, CLDND1, CLEC4D, PTTG1IP, LETM2, HSD17B13, FAM76B, NOX1, HDDC2, MARK4, SRXN1, CRHBP, GALNT12, ZNF37A, KCTD16, PPP4R4, ADAMTS6, ZNF286A,
ZNF286B, ZNF587B, CSNK1D, FGF23, OLA1, SMURF2, TMEM245, TTPA, NUDCD1, CDK8, PIEZO2, KHDRBS1, PIK3AP1, ERVMER34-1, ST18, MEIOC, KLRC2, ZFP37, DNAH17, COL10A1, SYNJ2BP-COX16, TMOD3, PPP4R3A, RFPL4B, NCBP1,
OTULINL, ZNF100, IBSP, E2F3, SRSF8, SLC25A32, KLHL32, CYBC1, VPS13A, RTCA, TXLNG, MRPL45, SEPTIN14, ZNF417, FMNL2, RNF11, RPS4X, SCD5, LTBP1, SPATA6L, MTMR6, RRM2B, HARS2, POLR1D, KRTAP24-1,
QTRT2, RPL10, PLS3, PRCP, RIOK1, TARS1, RAB28, FZD4, NUDT19, TPGS2, FYTTD1, FIGN, FCRL1, PLSCR4, PIK3C3, COX16, GOLGA6D, SH3BP2, DLX4, ATP6V1G1, CCDC39, TDP1, ATAD5, GOLGA6C, RCOR2,
RNF149

Link: http://www.targetscan.org/cgi-bin/targetscan/vert_70/targetscan.cgi?mirg=hsa-miR-520d-5p
